Organism: Caenorhabditis elegans
Source: WormEnrichr library GO Biological Process GeneRIF
Set type: genes linked to the term through PubMed papers that mention both

Genes (24):
- aak-2 (5'-AMP-activated protein kinase catalytic subunit alpha-2)
- asd-1 (RRM domain-containing protein)
- atf-7 (Transcription factor atf-7)
- cdc-42 (Cell division control protein 42 homolog)
- ceh-23 (Homeobox protein ceh-23)
- cep-1 (Transcription factor cep-1)
- daf-12 (Nuclear hormone receptor HR3;Nuclear hormone receptor family member daf-12)
- daf-16 (Forkhead box protein O)
- exc-7 (RRM domain-containing protein)
- fmo-2 (Flavin-containing monooxygenase)
- fox-1 (Sex determination protein fox-1)
- fzr-1 (Fizzy-related protein homolog)
- hlh-30 (Helix-loop-helix protein 30)
- let-99 (Protein let-99)
- max-1 (PH domain-containing protein)
- mec-8 (RRM domain-containing protein)
- par-3 (PDZ domain-containing protein;Partitioning defective protein 3)
- sas-5 (Spindle assembly abnormal protein 5)
- sma-10 (Leucine-rich repeats and immunoglobulin-like domains protein sma-10)
- sma-6 (Serine/threonine-protein kinase receptor sma-6)
- tald-1 (Transaldolase)
- tom-1 (Lethal giant larvae homologue 2 domain-containing protein;V-SNARE coiled-coil homology domain-containing protein)
- unc-13 (Phorbol ester/diacylglycerol-binding protein unc-13;Protein kinase C)
- unc-18 (Acetylcholine regulator unc-18)

Gene list: regulation of intracellular pH (GO:0051453)
